syndromic X-linked intellectual developmental disorder, Snijders Blok type
Mus musculus, Alliance of Genome Resources disease annotations

A syndromic X-linked intellectual disability characterized by mildly to severely impaired intellectual development with variable other features including brain abnormalities, microcephaly, hypotonia, movement disorder and/or spasticity, ventricular enlargement, hypoplasia, and behavioral problems that has material basis in heterozygous or hemizygous mutation in the DDX3X gene on Xp11. It occurs predominantly in females.

Identifier: DOID:0070777
Synonyms: DDX3X-RELATED CONDITION; DDX3X-RELATED DISORDERS; DDX3X-RELATED NEURODEVELOPMENTAL DISORDER; DDX3X-RELATED X-LINKED INTELLECTUAL DISABILITY; INTELLECTUAL DEVELOPMENTAL DISORDER, X-LINKED, SYNDROMIC, SNIJDERS BLOK TYPE; INTELLECTUAL DISABILITY, X-LINKED 102
Parent terms: is a syndromic X-linked intellectual disability
Evidence codes: IEA electronic annotation; TAS traceable author statement

Associated genes (1):
- Ddx3x (DEAD box helicase 3, X-linked): implicated, TAS (Ddx3x<tm1.1Dlsi>) PMID:41312597 | implicated via orthology, IEA based on DDX3X (Hsa)
